# ribophagy

Organism: Caenorhabditis elegans
Source: Gene Ontology annotations
Aspect: biological process
Evidence codes: IBA biological aspect of ancestor

The selective degradation of mature ribosomes by macroautophagy.

Genes annotated directly (1):
- epg-7 (Autophagy-related protein 11 C-terminal domain-containing protein): involved in, IBA

Identifier: GO:0034517
Parent terms: is a macroautophagy
